GO term: positive regulation of acrosomal vesicle exocytosis
Species: Sus scrofa
Database: Gene Ontology annotations
Description: Any process that activates or increases the frequency, rate or extent of acrosomal vesicle exocytosis.
Identifier: GO:2000368
Synonyms: positive regulation of acrosome exocytosis
Parent terms: is a positive regulation of calcium ion-dependent exocytosis; is a positive regulation of reproductive process; is a regulation of acrosomal vesicle exocytosis
Regulates: positively regulates acrosomal vesicle exocytosis
Aspect: biological process
Evidence codes: ISS sequence or structural similarity

Genes annotated directly (2):
- HYAL3 (hyaluronidase 3): involved in, ISS
- ZP3 (zona pellucida glycoprotein 3): involved in, ISS
